Structure: excretory gland cell
Species: Caenorhabditis elegans
Database: WormBase anatomy annotations
Description: gland cell of the secretory-excretory system, sends processes to ring, opens into excretory duct.
Identifier: WBbt:0005776
Parent terms: is a gland cell; is a syncytium; part of excretory system
Child terms with annotated genes: exc_gl_R nucleus (1); exc_gl_L nucleus (1)

Genes expressed here (38):
- scrm-3 (Phospholipid scramblase): uncertain, WBPaper00030839
- ckb-2 (Choline kinase B2): WBPaper00006525 | enriched, WBPaper00065841
- dop-1 (Dopamine receptor 1): WBPaper00006180
- ric-19 (Resistance to inhibitors of cholinesterase protein 19): WBPaper00004371
- F43G6.8 (RING-type domain-containing protein): enriched, WBPaper00061340; WBPaper00061651
- fmo-2 (Flavin-containing monooxygenase): WBPaper00025133
- nhr-213 (Nuclear Hormone Receptor family;Nuclear hormone receptor family member nhr-213): WBPaper00029055
- gcy-20 (Receptor-type guanylate cyclase gcy-20): WBPaper00027174
- nhr-57 (Nuclear hormone receptor family member nhr-57): WBPaper00003754
- chup-1 (Cholesterol uptake protein 1): uncertain, WBPaper00040950
- ttr-11 (Transthyretin-like family protein): WBPaper00055000
- nfm-1 (FERM domain-containing protein): WBPaper00005281
- rpl-12 (Large ribosomal subunit protein uL11): WBPaper00006525 | enriched, WBPaper00061651
- unc-71 (Disintegrin and metalloproteinase domain-containing protein unc-71): WBPaper00005955
- pezo-1 (Piezo-type mechanosensitive ion channel component 1): WBPaper00062438
- unc-64 (Syntaxin-1A homolog): WBPaper00003101; WBPaper00048469
- fmo-5 (Flavin-containing monooxygenase): WBPaper00025133
- manf-1 (Mesencephalic astrocyte-derived neurotrophic factor homolog): WBPaper00055101
- T26E3.4 (RWD domain-containing protein): uncertain, WBPaper00036040
- acn-1 (Inactive angiotensin-converting enzyme-related protein): WBPaper00026763
- slcr-46.1 (SoLute Carrier family Related): uncertain, WBPaper00005281
- C06G1.1 (Lipid-binding serum glycoprotein C-terminal domain-containing protein): WBPaper00045871
- wrk-1 (Ig-like domain-containing protein): WBPaper00028566
- nhr-156 (Nuclear Hormone Receptor family): WBPaper00029055
- mir-82 (miscRNA): WBPaper00036050
- bus-18 (Lysophosphatidylinositol acyltransferase 10): WBPaper00032379
- fmo-1 (Flavin-containing monooxygenase): WBPaper00025133
- gcy-12 (Receptor-type guanylate cyclase gcy-12): WBPaper00048635
- crt-1 (Calreticulin): WBPaper00030877 | enriched, WBPaper00061651; WBPaper00065841
- nhr-76 (Nuclear hormone receptor family member nhr-76): WBPaper00003754
- ceh-12 (Homeobox domain-containing protein;Homeobox protein ceh-12): uncertain, WBPaper00029115
- lim-6 (LIM/homeobox protein lim-6): WBPaper00006052 | enriched, WBPaper00061340; WBPaper00061651; WBPaper00065841
- ser-2 (G-protein coupled receptors family 1 profile domain-containing protein;Tyramine receptor Ser-2): WBPaper00006180
- daf-6 (SSD domain-containing protein): WBPaper00025237
- aat-1 (Large neutral amino acids transporter small subunit 1): WBPaper00006525 | enriched, WBPaper00061340; WBPaper00065841
- tat-2 (Phospholipid-transporting ATPase): WBPaper00040902
- rpl-28 (Large ribosomal subunit protein eL28): WBPaper00006525 | enriched, WBPaper00061651
- nhr-58 (Nuclear receptor domain-containing protein): WBPaper00029055 | enriched, WBPaper00061340

Genes expressed here: enriched, WBPaper00061340 (242):
abhd-14, acd-3, ace-3, acl-11, add-1, affl-1, apl-1, aqp-2, asp-7, B0563.6, best-21, bus-10, C06B3.1, C06G4.6, C07E3.3, C07E3.8, C09F5.1, C14A11.2, C14A11.5, C16C4.1, C17G1.5, C18E9.7, C18F10.7, C25G4.17, C29H12.6,
C30F12.5, C33G8.2, C34F11.2, C37C3.17, C44B9.2, C48B4.3, C50B8.4, C50B8.6, C54D10.5, C56G2.5, ccdc-149, ceh-30, cepr-104.2, che-12, clc-8, cle-1, clec-101, clec-194, clip-1, clp-7, cnp-2, coel-1, cpn-1, cpna-5, cpx-1,
cutl-13, cutl-15, cutl-16, cutl-3, D1046.4, dat-1, dex-1, dhc-1, dma-1, ebp-2, eff-1, efn-2, efr-3, enu-3.5, exc-7, F08A8.5, F08D12.4, F09A5.3, F11D5.1, F13H10.6, F14B6.2, F14F9.5, F15D3.4, F18A11.5, F28F9.3,
F30A10.15, F35D2.3, F35D2.6, F36H1.3, F42E8.1, F43C9.2, F46A8.11, F52A8.3, F53A2.1, F55D12.1, F58E6.11, F58H1.7, F59B2.14, F59D12.2, fbxa-62, fbxb-111, fbxb-56, fbxb-93, fbxc-14, fbxc-17, flp-14, flp-5, frm-1, glna-1, gpn-1,
grl-8, H01M10.1, H09G03.1, hgap-1, hgap-2, his-62, hlh-34, htp-1, idpp-14, idpp-8, ifa-1, ifd-2, iglr-3, inx-10, ipp-5, K01C8.2, K03H6.5, K04A8.2, K07A1.6, K07H8.2, K08E5.5, kcnl-4, kmo-1, lec-1, lec-3,
lev-10, lgc-13, lgc-46, lin-17, lin-24, lin-3, lntl-1, M01A8.1, M03A8.3, M60.6, marc-3, mct-4, mctp-1, mex-3, mfb-1, mjl-1, mua-3, ncs-7, ncx-4, nhr-133, nhr-208, nhr-21, nhr-236, nhr-50, nhr-56,
nlr-1, npr-1, npr-12, npr-18, npr-27, nssp-53, nssp-70, nssp-84, pde-2, pfn-2, pgap-1, pghm-1, pst-2, ptp-1, ptr-11, ptrg-1, R02F2.4, R11G1.2, rga-5, sbt-1, ser-4, shc-2, shk-1, sms-5, snt-3,
sox-2, spe-15, sprr-1, srbc-38, srbc-39, sre-39, srg-64, srh-11, srlf-7, srp-6, srv-7, srx-7, str-220, suco-1, syx-2, T01D3.3, T04C9.1, T04F8.3, T06A10.106, T19D12.6, T23F2.3, T23G5.3, T25D10.4, tag-120, ten-1,
tex-2, toh-1, trpa-2, ugt-28, unc-55, unc-6, unc-83, viln-1, VW02B12L.2, W01C8.5, W04G3.13, W08E12.7, W10C8.4, Y102A11A.9, Y105C5B.19, Y116A8C.29, Y116F11A.6, Y34B4A.4, Y36E3A.2, Y39A3CL.3, Y41C4A.12, Y45F10C.4, Y46C8AL.11, Y47G6A.15, Y47G6A.30,
Y47G6A.32, Y48G1BR.1, Y54G2A.26, Y64G10A.7, Y65A5A.1, ZC196.9, ZC449.4, ZC449.5, zfh-2, ZK1010.8, ZK105.13, ZK563.2, ZK666.15, ZK813.6, ZK816.1, ZK816.3, ztf-22

Genes expressed here: WBPaper00006525 (13):
- F33H2.3 (Acidic leucine-rich nuclear phosphoprotein 32-related protein 1)
- F54G2.1 (BAI1-associated protein 3)
- glb-18 (Globin domain-containing protein)
- hpo-11 (Protein kinase domain-containing protein)
- mdt-15 (Mediator of RNA polymerase II transcription subunit 15)
- nhr-112 (Nuclear receptor domain-containing protein)
- nstp-4 (UDP-N-acetylglucosamine/UDP-N-acetylgalactosaminetransporter nstp-4)
- pdi-6 (Protein disulfide-isomerase A6 homolog)
- sams-5 (putative S-adenosylmethionine synthase 5)
- sel-9 (Suppressor/enhancer of lin-12 protein 9)
- svh-5 (ETS domain-containing protein;Ets-domain protein)
- syx-5 (Putative syntaxin-5)
- tre-2 (Trehalase)

Genes expressed here: WBPaper00048469 (10):
- nsf-1 (Vesicle-fusing ATPase)
- rgef-1 (Ras guanyl-releasing protein 3)
- ric-4 (Synaptosomal-associated protein)
- snb-1 (Synaptobrevin-1)
- snt-1 (C2 domain-containing protein;Synaptotagmin-1)
- syd-2 (Liprin-alpha)
- tbb-1 (Tubulin beta chain)
- unc-108 (Ras-related protein Rab-2)
- unc-11 (Phosphatidylinositol-binding clathrin assembly protein unc-11)
- unc-31 (Calcium-dependent secretion activator)

Genes expressed here: enriched, WBPaper00061340; WBPaper00065841 (39):
aman-3, C03A3.3, C05C9.1, C18D4.12, C18E9.9, C49F5.8, col-156, dhc-3, F19H6.6, F26F2.8, F32H5.4, F36D1.15, F38C2.4, F44D12.2, F59B8.1, fut-6, gly-21, gtnt-12, K04A8.1, lim-8, nmur-1, nmur-2, pros-1, R07B1.9, rabr-2,
rdy-2, ref-2, rha-1, rsef-1, spp-19, sprr-2, srh-136, srx-47, T07D4.2, W03G11.2, W07G4.2, Y51A2A.4, Y55F3AM.11, ZC373.2

Genes expressed here: enriched, WBPaper00061340; WBPaper00061651; WBPaper00065841 (15):
- nspc-3 (Nematode Specific Peptide family, group C)
- nspc-17 (Nematode Specific Peptide family, group C)
- nspc-14 (Nematode Specific Peptide family, group C)
- nspc-7 (Nematode Specific Peptide family, group C)
- W09C3.3 (Methyltransferase FkbM domain-containing protein)
- nspc-19 (Nematode Specific Peptide family, group C)
- spex-2 (uncharacterized protein)
- nspc-18 (Nematode Specific Peptide family, group C)
- nspc-1 (Nematode Specific Peptide family, group C)
- nspc-16 (Nematode Specific Peptide family, group C)
- nspc-4 (Nematode Specific Peptide family, group C)
- spex-1 (uncharacterized protein)
- smex-1 (LITAF domain-containing protein)
- nspc-20 (Nematode Specific Peptide family, group C)
- mtig-1 (MFS domain-containing protein)

Genes expressed here: enriched, WBPaper00061651 (87):
- C14E2.12 (ncRNA)
- rpl-10a (Large ribosomal subunit protein uL1)
- rpl-36A (Large ribosomal subunit protein eL42)
- rpsa-1 (Small ribosomal subunit protein uS2)
- rpl-34 (Large ribosomal subunit protein eL34)
- gst-5 (glutathione transferase;putative glutathione S-transferase 5)
- rack-1 (Small ribosomal subunit protein RACK1)
- rpl-21 (Large ribosomal subunit protein eL21)
- rpl-37.2 (Large ribosomal subunit protein eL37)
- rps-3 (Small ribosomal subunit protein uS3)
- rps-19 (Small ribosomal subunit protein eS19)
- eef-2 (Elongation factor 2)
- rps-26 (Small ribosomal subunit protein eS26)
- ostb-1 (Dolichyl-diphosphooligosaccharide--protein glycosyltransferase 48 kDa subunit)
- rpl-38 (Large ribosomal subunit protein eL38)
- eef-1A.1 (Elongation factor 1-alpha)
- rpl-3 (Large ribosomal subunit protein uL3)
- rps-4 (Small ribosomal subunit protein eS4)
- rpl-31 (Large ribosomal subunit protein eL31)
- rpl-9 (Large ribosomal subunit protein uL6)
- rpl-11.2 (Large ribosomal subunit protein uL5B)
- rpl-7 (Large ribosomal subunit protein uL30)
- R12E2.13 (MIR domain-containing protein)
- eef-1B.1 (putative elongation factor 1-beta/1-delta 1)
- rps-8 (Small ribosomal subunit protein eS8)
- rpl-8 (Large ribosomal subunit protein uL2)
- rpl-5 (Large ribosomal subunit protein uL18)
- rps-20 (Small ribosomal subunit protein uS10)
- tmem-258 (Dolichyl-diphosphooligosaccharide--protein glycosyltransferase subunit TMEM258)
- rps-13 (Small ribosomal subunit protein uS15)
- fau-1 (Ubiquitin-like domain-containing protein)
- rpl-13 (Large ribosomal subunit protein eL13)
- rps-25 (Small ribosomal subunit protein eS25)
- rbm-3.2 (RRM domain-containing protein)
- rpl-30 (Large ribosomal subunit protein eL30)
- rps-11 (Small ribosomal subunit protein uS17)
- Y105C5B.5 (DUF4440 domain-containing protein)
- rps-7 (Small ribosomal subunit protein eS7)
- rpl-10L (Large ribosomal subunit protein uL16)
- rps-15 (Small ribosomal subunit protein uS19)
- eef-1G (putative elongation factor 1-gamma)
- ostf-4 (Dolichyl-diphosphooligosaccharide--protein glycosyltransferase subunit 4)
- rps-9 (Small ribosomal subunit protein uS4)
- rps-24 (Small ribosomal subunit protein eS24)
- rpl-26 (Large ribosomal subunit protein uL24)
- rpl-15 (Large ribosomal subunit protein eL15)
- rpl-6 (Large ribosomal subunit protein eL6)
- dad-1 (Dolichyl-diphosphooligosaccharide--protein glycosyltransferase subunit dad-1)
- rps-17 (Small ribosomal subunit protein eS17)
- rps-14 (Small ribosomal subunit protein uS11)
- ribo-1 (Dolichyl-diphosphooligosaccharide--protein glycosyltransferase subunit 1)
- cyn-5 (Peptidyl-prolyl cis-trans isomerase 5)
- rps-18 (Small ribosomal subunit protein uS13)
- rps-27A (Ubiquitin-like protein 1)
- rps-3A (Small ribosomal subunit protein eS1)
- rpl-4 (Large ribosomal subunit protein uL4)
- rpl-27A (Large ribosomal subunit protein uL15)
- rpl-36 (Large ribosomal subunit protein eL36)
- rps-5 (Small ribosomal subunit protein uS7)
- rpl-35A (Large ribosomal subunit protein eL33)
- rrn-2.1 (5.8S ribosomal RNA)
- rpl-13A (Large ribosomal subunit protein uL13)
- rps-2 (Small ribosomal subunit protein uS5)
- rpl-17 (Large ribosomal subunit protein uL22)
- M60.4 (MARVEL domain-containing protein)
- imp-2 (Intramembrane protease 2)
- rps-23 (Small ribosomal subunit protein uS12)
- arf-5 (ADP-ribosylation factor)
- rpl-14 (Large ribosomal subunit protein eL14)
- rps-12 (Small ribosomal subunit protein eS12)
- rpl-18 (Large ribosomal subunit protein eL18)
- sams-4 (putative S-adenosylmethionine synthase 4)
- rpl-32 (60S ribosomal protein L32)
- rpl-23 (Large ribosomal subunit protein uL14)
- rps-15A (Ribosomal Protein, Small subunit)
- rps-28 (Small ribosomal subunit protein eS28)
- rpl-18A (Large ribosomal subunit protein eL20)
- rpl-41.2 (60S ribosomal protein L41)
- ndk-1 (Nucleoside diphosphate kinase)
- iff-2 (Eukaryotic translation initiation factor 5A-2)
- rpl-22 (Large ribosomal subunit protein eL22)
- rpl-35 (Large ribosomal subunit protein uL29)
- F07H5.3 (pseudo)
- rpl-23A.2 (Large ribosomal subunit protein uL23B)
- rps-6 (Small ribosomal subunit protein eS6)
- hsp-3 (Heat shock 70 kDa protein C)
- rps-10 (Plectin/eS10 N-terminal domain-containing protein)

Genes expressed here: enriched, WBPaper00061651; WBPaper00065841 (14):
smex-2, smim-14, pdi-3, nspc-13, col-118, C55A1.6, bre-1, nspc-10, nspc-9, spcs-2, nspc-15, nspc-12, nspc-5, latd-1

Genes expressed here: enriched, WBPaper00065841 (128):
abf-2 acbp-8 acox-1.5 bus-8B C01B9.7 C08H9.15 C10C5.3 C14H10.3 C25D7.5 C27A2.12 C30F2.2 C32F10.4 C33E10.3 C34E11.2 C39B10.1 C47E12.3 C50E3.6 C50F2.7 C54D10.10 C56E10.3 cars-1 ccch-2 cdk-11.2 clec-136 clec-53
cpn-3 ctns-1 D1081.4 D1081.5 daf-37 dnj-27 ent-7 ero-1 F14D7.12 F16F9.4 F23F1.6 F30F8.5 F36D1.6 F36D3.14 F42F12.11 F42F12.14 F42F12.4 F46A8.13 F46B6.9 F46C5.9 F47E1.4 F52H3.6 F54E4.4 fut-1 glb-11
gld-2 H03G16.5 H27A22.1 hex-2 hrg-4 ile-2 K02E10.5 K02E2.1 K02E7.6 K08F4.12 linc-45 linc-68 lmd-5 lyst-1 mct-3 mksr-1 mlc-6 nas-12 nas-28 nep-25 nhr-271 npr-32 nspc-8 oac-33 pgp-11
pho-4 ptr-2 R05G6.1 samt-1 scl-16 sid-2 smrn-1 spex-3 spi-4 srg-4 srh-277 srlf-2 srsx-19 str-259 str-49 stt-3 sym-2 T02C1.2 T06G6.4 T08G11.2 T14G8.3 T19A5.3 T24C2.5 T24H7.2 tag-335
tbc-19 tkr-1 tre-4 ttr-53 ttr-54 twk-18 VC5.2 W06F12.3 W06H8.2 wrt-5 Y24F12A.3 Y24F12A.4 Y41C4A.32 Y47D3B.12 Y48G8AR.3 Y55F3C.9 Y57G11C.14 Y70C5A.3 Y73B6A.1 Y73B6A.16 ZC21.8 ZC239.5 ZC373.3 ZC449.7 zig-2
ZK1055.2 ZK1307.8 ZK662.2
